regulation of collagen fibril organization
Mus musculus, Gene Ontology annotations

Any process that modulates the frequency, rate or extent of collagen fibril organization.

Identifier: GO:1904026
Synonyms: regulation of collagen fibril organisation; regulation of fibrillar collagen organization
Parent terms: is a regulation of extracellular matrix organization
Regulates: regulates collagen fibril organization
Child terms with annotated genes: negative regulation of collagen fibril organization (2); positive regulation of collagen fibril organization (4)
Aspect: biological process
Evidence codes: IMP mutant phenotype; ISO sequence orthology; ISS sequence or structural similarity

Genes annotated directly (3):
- Aebp1 (AE binding protein 1): involved in, ISS; ISO
- Col6a1 (collagen, type VI, alpha 1): acts upstream of or within, IMP PMID:20951202
- Efemp2 (epidermal growth factor-containing fibulin-like extracellular matrix protein 2): involved in, IMP PMID:26690653

Further genes annotated to more specific terms (5):
- Tnxb (tenascin XB)
- Rb1 (RB transcriptional corepressor 1)
- Colgalt1 (collagen beta(1-O)galactosyltransferase 1)
- Chadl (chondroadherin-like)
- Emilin1 (elastin microfibril interfacer 1)
